# ags

Organism: Homo sapiens
Source: Harmonizome dataset GeneRIF Biological Term Annotations
Set type: biological term
Association: gene-biological term associations from literature-supported statements describing functions of genes
Measurement: association by literature curation

Genes (60):
MAPK1, EGR1, RHOA, GZMB, EGF, TPI1, XRCC6, JAG1, AKT1, PROC, GPBAR1, TERF2IP, TLR2, STAT3, HIF1A, KLF4, NOX1, CASP3, MST1R, PTGS2, GAPDH, CXCL8, MME, BCL2, ADAR,
CCL2, GAST, TP53, TLR4, IL21, PPARG, SAMHD1, EGFR, ARF1, MUC1, BMP2, SOX2, PLAUR, MMP3, MAPK3, CD24, PXN, AURKB, ID1, CDKN1A, RBPJ, BIRC5, JUN, NFKB1, MAP3K5,
TGFB1, IFIH1, TNFRSF10B, AIFM3, APEX1, HEY2, FN1, PLD1, STMN1, CIITA
